Coxsackievirus A1 2A
Homo sapiens, Enrichr library Virus-Host PPI P-HIPSTer 2020

Set type: human proteins that interact, or are predicted to interact, with a virus or viral protein
Resource: http://phipster.org/

Genes (16):
- YWHAB (tyrosine 3-monooxygenase/tryptophan 5-monooxygenase activation protein beta)
- ARHGEF4 (Rho guanine nucleotide exchange factor 4)
- FN1 (fibronectin 1)
- SUMO2 (small ubiquitin like modifier 2)
- YWHAE (tyrosine 3-monooxygenase/tryptophan 5-monooxygenase activation protein epsilon)
- SRC (SRC proto-oncogene, non-receptor tyrosine kinase)
- NPM1 (nucleophosmin 1)
- PFAS (phosphoribosylformylglycinamidine synthase)
- SFN (stratifin)
- YWHAQ (tyrosine 3-monooxygenase/tryptophan 5-monooxygenase activation protein theta)
- STAT3 (signal transducer and activator of transcription 3)
- YWHAZ (tyrosine 3-monooxygenase/tryptophan 5-monooxygenase activation protein zeta)
- GRB2 (growth factor receptor bound protein 2)
- STAT1 (signal transducer and activator of transcription 1)
- YWHAG (tyrosine 3-monooxygenase/tryptophan 5-monooxygenase activation protein gamma)
- YWHAH (tyrosine 3-monooxygenase/tryptophan 5-monooxygenase activation protein eta)
